Glucan Metabolic Process (GO:0044042)
Homo sapiens, Enrichr library GO Biological Process 2026

Set type: genes annotated to a Gene Ontology biological process
Resource: http://www.geneontology.org/

Genes (13):
- EPM2A (EPM2A glucan phosphatase, laforin)
- G6PC1 (glucose-6-phosphatase catalytic subunit 1)
- GBE1 (1,4-alpha-glucan branching enzyme 1)
- GSK3B (glycogen synthase kinase 3 beta)
- PHKA1 (phosphorylase kinase regulatory subunit alpha 1)
- PHKB (phosphorylase kinase regulatory subunit beta)
- PHKG1 (phosphorylase kinase catalytic subunit gamma 1)
- PHKG2 (phosphorylase kinase catalytic subunit gamma 2)
- PPP1R3C (protein phosphatase 1 regulatory subunit 3C)
- PRKAG2 (protein kinase AMP-activated non-catalytic subunit gamma 2)
- PYGL (glycogen phosphorylase L)
- PYGM (glycogen phosphorylase, muscle associated)
- UGP2 (UDP-glucose pyrophosphorylase 2)
